Gene list: clobenpropit
Species: Homo sapiens
Database: Harmonizome dataset CTD Gene-Chemical Interactions
Description: An imidothiocarbamic ester that consists of isothiourea bearing S-3-(imidazol-4-yl)propyl and N-4-chlorobenzyl substituents. An extremely potent histamine H3 antagonist/inverse agonist (pA2 = 9.93). Also displays partial agonist activity at H4 receptors; induces eosinophil shape change with an EC50 of 3 nM. (Chemical Entities of Biological Interest Ontology, CHEBI_64177)
Link: http://ctdbase.org/detail.go?type=chem&acc=C086108
Set type: chemical
Association: gene-chemical associations by manual literature curation
Measurement: association by literature curation

Genes (14):
- IL5 (interleukin 5)
- HRH2 (histamine receptor H2)
- IFNG (interferon gamma)
- HRH4 (histamine receptor H4)
- ADRB2 (adrenoceptor beta 2)
- HRH1 (histamine receptor H1)
- CDKN1B (cyclin dependent kinase inhibitor 1B)
- HRH3 (histamine receptor H3)
- CCND1 (cyclin D1)
- CDKN1A (cyclin dependent kinase inhibitor 1A)
- CDK2 (cyclin dependent kinase 2)
- SLC22A3 (solute carrier family 22 member 3)
- IL16 (interleukin 16)
- CCL2 (C-C motif chemokine ligand 2)
